# ephrin receptor signaling pathway

Organism: Homo sapiens
Source: miEAA, miRPathDB GO Biological process mature

microRNAs (20):
- hsa-miR-34a-5p
- hsa-miR-33b-5p
- hsa-miR-4260
- hsa-miR-128-1-5p
- hsa-miR-34c-5p
- hsa-miR-126-3p
- hsa-miR-451a
- hsa-miR-200c-3p
- hsa-miR-135a-5p
- hsa-miR-221-3p
- hsa-miR-31-5p
- hsa-miR-133b
- hsa-miR-491-5p
- hsa-miR-128-2-5p
- hsa-miR-21-5p
- hsa-miR-224-5p
- hsa-miR-92a-3p
- hsa-miR-133a-3p
- hsa-miR-218-5p
- hsa-miR-5572
